Organism: Homo sapiens
Source: DGIdb

Targets (7):
- LPAR5 (lysophosphatidic acid receptor 5): agonist; GuideToPharmacology
- LPAR4 (lysophosphatidic acid receptor 4): agonist; GuideToPharmacology
- P2RY10 (P2Y receptor family member 10): agonist; GuideToPharmacology
- GPR87 (G protein-coupled receptor 87): agonist; GuideToPharmacology
- LPAR2 (lysophosphatidic acid receptor 2): agonist; GuideToPharmacology
- LPAR6 (lysophosphatidic acid receptor 6): agonist; GuideToPharmacology
- LPAR3 (lysophosphatidic acid receptor 3): agonist; GuideToPharmacology

Compound: LPA
